Organism: Macaca mulatta
Source: Gene Ontology annotations
Aspect: biological process
Evidence codes: IBA biological aspect of ancestor; IEA electronic annotation

Genes annotated directly (1):
- RFK: involved in, IBA; IEA

GO term: riboflavin metabolic process
The chemical reactions and pathways involving riboflavin (vitamin B2), the precursor for the coenzymes flavin mononucleotide (FMN) and flavin adenine dinucleotide (FAD).
Identifier: GO:0006771
Synonyms: riboflavin metabolism; vitamin B2 metabolic process; vitamin B2 metabolism; vitamin G metabolic process; vitamin G metabolism
Parent terms: is a flavin-containing compound metabolic process
Child terms with annotated genes: riboflavin biosynthetic process (1)
